SNU324
Homo sapiens, Harmonizome dataset CCLE Cell Line Gene Mutation Profiles

cell line derived from pancreas (Cancer Cell Line Encyclopedia)

Set type: cell line
Association: gene-cell line associations by mutation of gene in cell line
Measurement: gene mutation by hybrid capture sequencing

Genes (217):
AAK1, ABI1, ABL2, ACVR2A, ADAM17, ADAM28, ADAMTSL3, ADGRG4, AFF1, AFF4, AKAP12, AKAP9, ALPK2, ARFGEF1, ARHGAP29, ARHGEF10, ARID1A, ASPH, ATM, ATP10A, ATR, AURKC, BAX, BCL9, BCR,
BICRA, BLK, BMP4, BRCA2, BRSK1, BTG1, CACNB2, CAD, CAMK1D, CAMKK2, CARS1, CASP4, CASP8, CCNB1IP1, CDC42, CDK11B, CDK2, CDKL5, CDX2, CHD5, CHD8, CIT, CLK2, CLTCL1, CSF3R,
CSNK1G3, DAB1, DBN1, DDR2, DEK, DFFB, DGKB, DIP2C, DNMT3B, DOCK3, DPYD, DRD2, DST, DYRK4, ECM1, EEF2K, EIF2AK4, ELK1, EPHA6, EPS15, ERBB3, ERCC2, ETV1, EWSR1, F8,
FANCA, FANCM, FBN1, FHIT, FLI1, FMO4, FN1, FNBP1, FOXO1, GLI2, GMPS, GOLPH3, GRIA3, HAPLN1, HDAC2, HDAC4, HERC2, HIF1A, HLF, HMGA2, HNF1A, ILK, INHBA, ITGB1, ITGB6,
ITPR2, JAG1, JUND, KAT6B, KAT7, KDM6A, KMT2A, KMT2C, KNL1, KTN1, LAMA1, LCP1, LMTK2, LRP1B, LRRK2, MAF, MAML1, MAML3, MAP2K6, MAP3K14, MAP3K5, MAPK10, MAST3, MASTL, MCM4,
MECOM, MLH1, MSH2, MSH3, MSH6, MUC1, MYH9, MYLK, NAV3, NCAM1, NEK1, NEK3, NLRP10, NOTCH2, NOTCH3, NPAT, NPR1, NPRL2, NR1H2, NR2F1, NUMA1, NUP214, OBSCN, OMD, OR2L13,
PAX3, PBK, PCM1, PDE4DIP, PIK3C2A, PIK3C2G, PKHD1, PLCB2, PLCG1, PLK2, PLK4, PML, PRCC, PRKCB, PRKD2, PRKG1, PTCH1, PTPRT, PTPRU, RABEP1, RAPGEF2, RASGRF1, RBL1, RECQL4, REM1,
RIMS2, RIPK4, RNASEL, ROBO2, RPL22, RPS6KA5, RRM2, SEMA3B, SGK2, SKIL, SKP2, SLC22A15, SLC29A1, SMAD4, SPP1, STAG3, STAT1, STK11, STK31, STK32A, TBX18, TFR2, TG, TLR3, TLR4,
TMEM123, TNIK, TNK2, TNN, TP53BP1, TP63, TPM3, TRAF6, TRIM33, TTBK2, TTN, VEGFC, WEE1, WNK4, XIAP, ZNF331, ZNF608
